tripeptide transmembrane transporter activity
Escherichia coli K-12, Gene Ontology annotations

Enables the transfer of a tripeptide, a compound containing three amino acids linked together by peptide bonds, from one side of a membrane to the other.

Identifier: GO:0042937
Parent terms: is a oligopeptide transmembrane transporter activity
Child terms with annotated genes: glutathione transmembrane transporter activity (3)
Aspect: molecular function
Evidence codes: IBA biological aspect of ancestor; IEA electronic annotation; IMP mutant phenotype; NAS non-traceable author statement

Genes annotated directly (4):
- dtpA (dipeptide/tripeptide:H(+) symporter DtpA): enables, IMP PMID:17158458; IBA; IEA
- dtpB (dipeptide/tripeptide:H(+) symporter DtpB): enables, IMP PMID:18485005; IBA; IEA
- dtpC (dipeptide/tripeptide:H(+) symporter DtpC): enables, IMP PMID:24440353; IBA
- dtpD (dipeptide:H(+) symporter DtpD): enables, IBA

Complexes and other annotated entities (1):
- Murein tripeptide ABC transporter complex: enables, NAS PMID:9495761

Further genes annotated to more specific terms (3):
- gsiA (glutathione ABC transporter ATP binding subunit GsiA)
- gsiC (glutathione ABC transporter membrane subunit GsiC)
- gsiD (glutathione ABC transporter membrane subunit GsiD)
